microRNA set: negative regulation of developmental process (GO:0051093)
Species: Rattus norvegicus
Database: miEAA, GO Annotations indirect mature

microRNAs (3):
- rno-miR-1-3p
- rno-miR-193b-3p
- rno-miR-98-5p
